chromatin DNA binding
Gallus gallus, Gene Ontology annotations

Binding to DNA that is assembled into chromatin.

Identifier: GO:0031490
Parent terms: is a DNA binding; is a chromatin binding
Child terms with annotated genes: nucleosomal DNA binding (14); chromatin insulator sequence binding (1); chromatin loop anchoring activity (5)
Aspect: molecular function
Evidence codes: IBA biological aspect of ancestor; IDA direct assay; IEA electronic annotation; ISS sequence or structural similarity

Genes annotated directly (4):
- HSF1 (heat shock transcription factor 1): enables, IEA; ISS
- PGR (progesterone receptor): enables, IDA PMID:2021645
- SERPINB10B (serpin peptidase inhibitor, clade B (ovalbumin), member 10 B): enables, IDA (occurs in nucleate erythrocyte) PMID:1729133
- ATP5I (ATP synthase, H+ transporting, mitochondrial Fo complex subunit E): enables, IDA PMID:2021645

Genes annotated directly: enables, IEA (36):
- NR1H3 (nuclear receptor subfamily 1 group H member 3)
- EOMES (eomesodermin)
- ZIC3 (Zic family member 3)
- HDAC3 (histone deacetylase 3)
- PAX6 (paired box 6)
- RARA (retinoic acid receptor alpha)
- ATOH1 (atonal homolog 1 (Drosophila))
- NOTCH1 (notch 1)
- BAP1 (BRCA1 associated protein 1)
- A0A8V0XX09
- SRF (serum response factor)
- FOXO1 (forkhead box O1)
- GRHL1 (grainyhead like transcription factor 1)
- GRHL3 (grainyhead like transcription factor 3)
- A0A8V0YYW8
- OGT (O-linked N-acetylglucosamine (GlcNAc) transferase)
- GRHL2 (grainyhead like transcription factor 2)
- A0A8V0YHD2
- TBR1 (T-box, brain, 1)
- CLOCK (clock circadian regulator)
- KDM5A (lysine (K)-specific demethylase 5A)
- CEBPB (CCAAT/enhancer binding protein beta)
- MYOD1 (myogenic differentiation 1)
- STAT3 (signal transducer and activator of transcription 3)
- MACROH2A2 (macroH2A.2 histone)
- BCL6 (BCL6 transcription repressor)
- H1-0 (H1.0 H5 linker histone)
- PRDM14 (PR/SET domain 14)
- RXRA (retinoid X receptor alpha)
- DDX17 (DEAD-box helicase 17)
- ACTN4 (actinin, alpha 4)
- HNRNPU (heterogeneous nuclear ribonucleoprotein U)
- CEBPA (CCAAT/enhancer binding protein alpha)
- A0A8V0YNK0
- VAX1 (ventral anterior homeobox 1)
- MYOG (myogenin)

Genes annotated directly: enables, IBA (14):
- ATRX (ATRX, chromatin remodeler)
- CREBBP (CREB binding protein)
- JMJD1C (jumonji domain containing 1C)
- KDM3A (lysine demethylase 3A)
- KDM3B (lysine demethylase 3B)
- LEMD2 (LEM domain containing 2)
- LEMD3 (LEM domain containing 3)
- POLE3 (DNA polymerase epsilon 3, accessory subunit)
- PWP1 (PWP1 homolog, endonuclein)
- SBNO1 (strawberry notch homolog 1)
- SBNO2 (strawberry notch homolog 2)
- TOX2 (TOX high mobility group box family member 2)
- TOX3 (TOX high mobility group box family member 3)
- WBP2NL (WBP2 N-terminal like)

Genes annotated directly: enables, IBA; IEA (4):
EP300, SUZ12, TOX, WBP2

Further genes annotated to more specific terms (18):
- A0A8V0YP06
- AHDC1 (AT-hook DNA binding motif containing 1)
- CTCF (CCCTC-binding factor)
- H1-01 (H1.01 linker histone, cluster member)
- H1-010 (H1.010 linker histone, cluster member)
- H1-03 (H1.03 linker histone, cluster member)
- H1-1L (H1.1L linker histone, cluster member)
- H1-1R (H1.1R linker histone, cluster member)
- HMGN1 (high mobility group nucleosome binding domain 1)
- HMGN2P46 (high mobility group nucleosomal binding domain 2 pseudogene 46)
- HMGN4 (high mobility group nucleosomal binding domain 4)
- HMGN5 (high mobility group nucleosome binding domain 5)
- MSL2 (MSL complex subunit 2)
- P09987
- PCBP2 (poly(rC) binding protein 2)
- RCC1 (regulator of chromosome condensation 1)
- VRK1 (VRK serine/threonine kinase 1)
- ZIC1 (Zic family member 1)
